Transcription factor: ZEB1 (zinc finger E-box binding homeobox 1)
Species: Homo sapiens
Database: ChEA3 tissue library, breast
Content: genes co-expressed with the factor in samples of this tissue

Co-expressed genes (300):
LIX1L ANTXR2 RFTN1 TIMP2 MICU3 ITGA1 JCAD FSTL1 MDFIC RECK KANK2 FBN1 LHFPL6 MAP1B PLCL2 RASGRF2 ADAMTS12 ETS1 VIM DDR2 ARHGAP31 KIAA0408 RGL1 ZCCHC24 CNRIP1
TCF4 RBMS3 CCDC80 SHOX2 MXRA7 EPB41L2 NECTIN3 RBPJ ANK2 LAMA4 IGFBP7 PTPRM MSRB3 LPAR1 TBX15 TK2 FKBP7 PALM2AKAP2 DENND5A GFPT2 SPRY1 PDE7B HSD17B11 EFEMP2 ROBO4
GEM SH2B3 SH3GLB1 HABP4 DPYSL2 ETV1 FLT1 OAF EBF1 ELK3 ZEB2 TLN1 JADE1 FAT4 ANKRD29 DLC1 GNG2 CMTM3 GNAI2 GARRE1 DOCK11 HEG1 APBB1IP TNFSF12 DNAAF9
MAP7D3 EMP3 PCDH18 ZFP82 CAMK1 LARP6 PTPRB NR3C1 H6PD CAVIN1 SP100 CDH11 ARHGAP24 PLSCR4 LAYN PARVA CFL2 TACC1 EVI5 HRH1 FERMT2 FMNL3 DOCK4 SERPINF1 RUNX1T1
BCAT1 DOCK10 ANTXR1 ABCA1 STX2 ADAM12 TEK SH3KBP1 FEZ2 UACA SGCB SPRED1 THY1 CHRDL1 SPTBN1 KLF12 LDB2 EVI2A BNC2 FILIP1L NIBAN1 KCTD12 DCN AKT3 HIC1
COL5A1 RBMS2 CCDC69 MERTK COL15A1 STK17B TCN2 CPED1 TGFB1I1 FOXN3 RGCC ADGRL4 CYBRD1 COL5A2 TSPAN5 HLX SEPTIN11 LOX KLF2 ANGPTL2 PTPRG LOXL2 LAMA2 PRDM1 PLPP3
PDGFRA PODN C1S SHC3 ACO1 JAM2 CSF1 CD302 POLK EVC DPYD SPARCL1 ZNF502 KLF9 SNRK MSN PLN TLR4 TGFBR2 APOL3 PTGIS APBB1 CD93 RAB8B OLFML1
TICAM2 COL1A2 RIN2 ADAMTS6 FYN CPXM2 ADAMTS2 CNTNAP1 SAMHD1 MMP2 ERAP1 ABI3BP IGF1 TRAM2 KATNAL1 NID1 SGTB GIMAP8 ECM2 ZBTB47 PMP22 PRRX1 ABL2 SYDE1 UTRN
SHE ARHGAP17 SSH1 SLIT3 PECAM1 AKAP12 GPR176 NMT2 CCDC50 DSEL ARSB ECSCR GPX8 SCN9A QKI HYCC1 ANXA5 GXYLT2 SSC5D CD99L2 DNAJB4 FAM114A1 ARHGEF10 RASA3 TXNDC15
PDGFRB PRKCA TRIOBP ADGRF5 AXL STAMBPL1 SMARCA1 GRK5 USP4 C1R SSPN POU2F2 TCEAL9 FNIP2 EDNRB PAG1 RHOJ BICC1 ITGBL1 S1PR1 EPG5 COL6A3 PLTP TIAM2 FNBP1
ITPRIP FBXL7 BDNF BTN3A2 CD34 MAP4K4 ZNF559 PPP1R18 NPR2 MFAP4 PLIN2 HAS2 SPARC SERPING1 GYPC ACSL5 IL1R1 GIMAP6 CCDC66 POFUT4 SVEP1 CCDC102B PBRM1 ABCA6 CCN1
AFAP1L1 THBS2 ITSN1 PDE4A JMJD1C TGFBR3 CSGALNACT2 ANGPTL1 COL6A1 CD99 FGF7 NRP1 LIFR PRR16 VAMP2 NAV1 CREBRF SLC2A3 SMIM10 PAPPA CCDC82 RAI14 HACD1 PIK3C3 ARHGEF40
